# GATAD2A (GATA zinc finger domain containing 2A)

Organism: Homo sapiens
Source: ChEA3 tissue library, lung
Content: genes co-expressed with the factor in samples of this tissue

Co-expressed genes (300):
NACC1, RAVER1, EIF4G1, REXO1, CARM1, LMNB2, KHSRP, TTLL12, WIZ, SMARCA4, UPF1, CAPN15, PSMD2, HCFC1, TNPO2, PES1, CLUH, RNF40, TCF3, PTBP1, RPS6KA4, ZNF598, SGTA, MYH9, MEX3D,
KEAP1, EIF4H, FSCN1, ATAD3A, AP3D1, INTS1, CHERP, UHRF1, ZNF560, BRD4, SBF1, CHAF1A, KLF16, IRAK1, LARP1, LLGL1, RABL6, MLLT1, EEF2, YKT6, GNA11, HIRA, SMPD4, ZNF777, RAP1GAP2,
HDLBP, DHX38, GPRIN1, FBXL19, PRR22, TRIM28, CILP2, U2AF2, YBX1, RPUSD1, XRCC3, FOXM1, EIF3B, EIF5A, ILF3, RANGAP1, PPP6R1, PRRC2A, PIK3R2, TMEM201, FLII, LETM1, CSNK1G2, NUP188, ZC3H18,
SART1, BAG6, XAB2, SENP3, TRAF7, CDC37, USP22, GNB2, TCOF1, MTA2, ARHGEF18, PRPF8, TRMT1, ATXN2L, DCAF15, TDRD9, NELFB, SCAF1, CIZ1, FLNA, LRRC59, SLC27A4, PLCB3, BCL9L, CT45A8,
DNMT1, THAP4, SLC25A22, AP1B1, CHD4, BCAR1, GMEB2, ARMC6, TMEM184B, PELP1, TELO2, VARS1, PIEZO1, PCNX3, TRAF3, SPINDOC, SF3A2, MAST2, USP5, MAP7D1, FGD1, POM121, ATP13A1, ZMYND19, COLGALT1,
PLPPR2, SRRT, ENTR1, ZNF768, CDC25A, ARHGDIA, TBC1D10B, MICALL1, CT45A9, FBRSL1, PABPC4, DYNC1H1, PTX4, FBRS, TRIP6, THOP1, PLXNA1, DVL1, TRIO, PPP1R14B, SAMD1, STK35, LRFN4, YWHAG, RRP1B,
CAMSAP1, MCM2, AXIN1, NCLN, EIF3C, TAF6, PLK5, MAZ, LIMK1, BTBD2, SCYL1, HNRNPL, POLRMT, DHX30, NLGN2, MIEF1, GTF3C1, CEP170B, MCM7, CENPB, GTF2F1, WNT9A, NOP14, CACTIN, KDM2A,
NF2, ACTN1, CCDC85C, RCC1L, TCF20, SERBP1, SCRIB, REPIN1, DNM2, SETD1A, NCAPD2, TARS1, GCN1, NCS1, MAP1S, KDM1A, FGFRL1, HOMER3, TOMM40, CCDC86, EVI5L, STK11, XPO6, AKT1, DDX49,
PLK1, DNAAF5, BNIP3P9, CTB-50L17.10, TUBB, TUBB3, SZRD1, TRMT61A, FUBP3, CDC34, UBA1, ZNF512B, CDC42BPB, DOT1L, BRPF1, SF3A1, THOC5, MTOR, ATP5MF-PTCD1, DAZAP1, DDX54, MEN1, PIP5K1C, ALYREF, CT45A2,
ANLN, IMPDH1, SND1, CHPF, ZNF787, PRR11, POP1, RBM15B, SNAPC4, PRKACA, FTSJ3, NOC2L, TMEM250, NOLC1, AREL1, ABCF2, MAP2K2, TPX2, MARK2, ZNF282, PLEKHG4, PPM1G, SSRP1, KLHL17, MGAT4B,
SLC2A4RG, STK25, CAD, SMARCD1, PTPRS, DAG1, H2AX, MYC, AP1S1, PDAP1, RAD23A, HDGF, NUP205, NCDN, HNRNPAB, CDC20, DHX16, FJX1, NOP9, NONO, DBN1, GNA12, ERCC2, FAM120A, KLC2,
TAF4, HNRNPUL2-BSCL2, ZNF732, CHPF2, MDC1, CCT5, KDM5C, SRCAP, ASF1B, FZR1, ZC3H7B, HNRNPM, IFRD2, STRN4, SRGAP2D, INCENP, RRP36, BAZ1B, SKIC2, RCC2, KIF1C, RAB35, SCRN1, GPC1, PXN
